# BIOCARTA_MAL_PATHWAY

Organism: Mus musculus
Source: MSigDB 2026.2.Mm, BioCarta pathways

Role of MAL in Rho-Mediated Activation of SRF. Serum response factor (SRF) is a transcription factor, which binds to a serum response element (SRE) associated with a variety of genes including (i)immediate early genes such as c-fos, fosB, junB, egr-1 and -2, (ii)neuronal genes such as nurr1 and nur77, and (iii)muscle genes such as actins and myosins. By regulating expression of these genes, SRF controls cell growth and differentiation, neuronal transmission as well as muscle development and function. SRF can be activated by serum, lysophosphatidic acid (LPA), lipopolysaccharide (LPS), 12-O-tetradecanoylphorbol-13-acetate (TPA), cytokines, tumor necrosis factor-alpha (TNFalpha), agents that increase intracellular Ca2+, T-cell virus1 activator protein, hepatitis B virus activator proteins pX, activated oncogenes and protooncogenes and extracellular stimuli such as antioxidant and UV light. In serum-starved cells, MAL is predominantly cytoplasmic where it is sequestered by actin monomers. Upon serum stimulation, Rho becomes active and, through its interaction with ROCK and mDia1, causes an accumulation of F-actin and a commensurate decrease in the level of G-actin. As a consequence, MAL is no longer sequestered and is free to translocate to the nucleus where it associates with SRF and activates SRE-mediated gene expression.

Members (18):
Limk1, Hnf1a, Map4k2, Cdc42, Mapk8, Acta1, Mapk3, Diaph1, Map3k1, Rhoa, Mal, Map2k2, Raf1, Srf, Rock1, Mapk1, Hras, Map2k1
